RIPK2 (receptor interacting serine/threonine kinase 2)
Homo sapiens, KEA3, mentha library

Content: binding partners from mentha

Interacting proteins (79):
- ACTG1 (actin gamma 1)
- ATP5F1D (ATP synthase F1 subunit delta)
- BIRC2 (baculoviral IAP repeat containing 2)
- BIRC3 (baculoviral IAP repeat containing 3)
- CALM3 (calmodulin 3)
- CARD16 (caspase recruitment domain family member 16)
- CARD6 (caspase recruitment domain family member 6)
- CASP1 (caspase 1)
- CASP12 (caspase 12 (gene/pseudogene))
- CD40 (CD40 molecule)
- CEP43 (centrosomal protein 43)
- CFLAR (CASP8 and FADD like apoptosis regulator)
- CHUK (component of inhibitor of nuclear factor kappa B kinase complex)
- ECHS1 (enoyl-CoA hydratase, short chain 1)
- ENO1 (enolase 1)
- EZR (ezrin)
- FABP5 (fatty acid binding protein 5)
- GAPDH (glyceraldehyde-3-phosphate dehydrogenase)
- GEMIN4 (gem nuclear organelle associated protein 4)
- GXYLT1 (glucoside xylosyltransferase 1)
- HADHB (hydroxyacyl-CoA dehydrogenase trifunctional multienzyme complex subunit beta)
- HNRNPA3 (heterogeneous nuclear ribonucleoprotein A3)
- HSP90AA1 (heat shock protein 90 alpha family class A member 1)
- HSPA1A (heat shock protein family A (Hsp70) member 1A)
- HSPA1L (heat shock protein family A (Hsp70) member 1 like)
- HSPA2 (heat shock protein family A (Hsp70) member 2)
- HSPA6 (heat shock protein family A (Hsp70) member 6)
- HSPA8 (heat shock protein family A (Hsp70) member 8)
- IKBKG (inhibitor of nuclear factor kappa B kinase regulatory subunit gamma)
- IRF4 (interferon regulatory factor 4)
- KCTD12 (potassium channel tetramerization domain containing 12)
- KDM3A (lysine demethylase 3A)
- KIF14 (kinesin family member 14)
- LRRK2 (leucine rich repeat kinase 2)
- MAP3K4 (mitogen-activated protein kinase kinase kinase 4)
- MAP3K7 (mitogen-activated protein kinase kinase kinase 7)
- MAVS (mitochondrial antiviral signaling protein)
- MOV10 (Mov10 RNA helicase)
- MYH10 (myosin heavy chain 10)
- MYH9 (myosin heavy chain 9)
- MYO1D (myosin ID)
- NAT16 (N-acetyltransferase 16 (putative))
- NFATC2 (nuclear factor of activated T cells 2)
- NOD1 (nucleotide binding oligomerization domain containing 1)
- NOD2 (nucleotide binding oligomerization domain containing 2)
- NXF1 (nuclear RNA export factor 1)
- PCMT1 (protein-L-isoaspartate (D-aspartate) O-methyltransferase)
- PELI3 (pellino E3 ubiquitin protein ligase family member 3)
- PHB2 (prohibitin 2)
- PRMT2 (protein arginine methyltransferase 2)
- PSMA6 (proteasome 20S subunit alpha 6)
- PSMA7 (proteasome 20S subunit alpha 7)
- PSMB5 (proteasome 20S subunit beta 5)
- RIPK1 (receptor interacting serine/threonine kinase 1)
- RIPK2 (receptor interacting serine/threonine kinase 2)
- RNF31 (ring finger protein 31)
- RPL36 (ribosomal protein L36)
- RPL38 (ribosomal protein L38)
- RPS14 (ribosomal protein S14)
- SHMT2 (serine hydroxymethyltransferase 2)
- SOD2 (superoxide dismutase 2)
- TAB1 (TGF-beta activated kinase 1 (MAP3K7) binding protein 1)
- TAB2 (TGF-beta activated kinase 1 (MAP3K7) binding protein 2)
- TNFRSF1A (TNF receptor superfamily member 1A)
- TRAF1 (TNF receptor associated factor 1)
- TRAF2 (TNF receptor associated factor 2)
- TRAF3 (TNF receptor associated factor 3)
- TRAF4 (TNF receptor associated factor 4)
- TRAF5 (TNF receptor associated factor 5)
- TRAF6 (TNF receptor associated factor 6)
- TUBA3D (tubulin alpha 3d)
- TUBB (tubulin beta class I)
- TUBB2B (tubulin beta 2B class IIb)
- TUBB4A (tubulin beta 4A class IVa)
- UBC (ubiquitin C)
- UBE2I (ubiquitin conjugating enzyme E2 I)
- VDAC1 (voltage dependent anion channel 1)
- VIM (vimentin)
- XIAP (X-linked inhibitor of apoptosis)
